Drugs and their targets in the Therapeutic Target Database (DSigDB)
Organism: Homo sapiens

PD 146176: inhibitor of ALOX15B, ALOX15
hydrohalisulfate 1: inhibitor of ALOX15B, ALOX15
scopoletin: inhibitor of ALOX15B, ALOX15
(2e)-3-(2-Oct-1-Yn-1-Ylphenyl)acrylic Acid: inhibitor of ALOX15B, ALOX15
Spongiadioxin C: inhibitor of ALOX15B, ALOX15
SPONGIADIOXIN A: inhibitor of ALOX15B, ALOX15
Dysidenin: inhibitor of ALOX15B, ALOX15, ALOX12
CHEMBL459185: inhibitor of ALOX15B, ALOX15, ALOX12
Chloropuupehenone: inhibitor of ALOX15B, ALOX15, ALOX12
CHEMBL362761: inhibitor of ALOX15B, ALOX15, ALOX12
CHEMBL456949: inhibitor of ALOX15B, ALOX15, ALOX12
CHEMBL463805: inhibitor of ALOX15B, ALOX15, ALOX12
CHEMBL103600: inhibitor of ALOX15B, ALOX15, ALOX12
CHEMBL360190: inhibitor of ALOX15B, ALOX15, ALOX12
CHEMBL186098: inhibitor of ALOX15B, ALOX15, ALOX12
NSC172033: inhibitor of ALOX15B, ALOX15, ALOX12
Mangostin: inhibitor of ALOX15B, ALOX15, ALOX12
Pinoresinol: inhibitor of ALOX15B, ALOX15, ALOX5
jaspaquinol: inhibitor of ALOX15B, ALOX15, ALOX5
CHEMBL436990: inhibitor of ALOX15B, ALOX15, ALOX5
CHEMBL227187: inhibitor of ALOX15B, ALOX15, ALOX5
CHEMBL73148: inhibitor of ALOX5
CHEMBL295761: inhibitor of ALOX5
2-Phenyl-N-(1,3-thiazol-2-yl)acetamide: inhibitor of ALOX5
BW B70C: inhibitor of ALOX5
BW B218C: inhibitor of ALOX5
2-[hexadecoxy(hydroxy)phosphoryl]oxyethyl-trimethylazanium: inhibitor of ALOX5; drug s of ALOX5
Methyl 2-(Benzylamino)-1H-indole-3-carboxylate: inhibitor of ALOX5
N-(5-methyl-1,3-thiazol-2-yl)benzamide: inhibitor of ALOX5
ZINC03346941: inhibitor of ALOX5
L-652,343: inhibitor of ALOX5
CHEMBL570311: inhibitor of ALOX5
BUDDLEDIN A: inhibitor of ALOX5
pyrogallol: inhibitor of ALOX5
SC41661A: inhibitor of ALOX5
AGN-PC-071TJA: inhibitor of ALOX5
Chebulagic acid: inhibitor of ALOX5
Benzyl 2-naphthyl ether: inhibitor of ALOX5
ZILEUTON: inhibitor of ALOX5; drug s of ALOX5
N-(4-Methyl-thiazol-2-yl)-benzamide: inhibitor of ALOX5
